Relations of Homo sapiens ZRANB1 in curated interaction databases, through Pathway Commons (part 3 of 5)

ZRANB1 interacts with KARS1 (BioGRID) [PMID 35944360]; KAT6A (BioGRID) [PMID 35944360]; KAT8 (BioGRID) [PMID 35944360]; KATNA1 (BioGRID) [PMID 35944360]; KATNB1 (BioGRID) [PMID 35944360]; KATNBL1 (BioGRID) [PMID 35944360]; KAZN (BioGRID) [PMID 35944360]; KCMF1 (BioGRID) [PMID 33853758]; KCTD10 (BioGRID) [PMID 33853758]; KCTD17 (BioGRID) [PMID 35944360]; KCTD2 (BioGRID) [PMID 35944360]; KCTD5 (BioGRID) [PMID 35944360]; KDM1A (BioGRID) [PMID 35944360]; KDM2B (BioGRID) [PMID 35944360]; KDM3B (BioGRID) [PMID 35944360]; KDM5C (BioGRID) [PMID 35944360]; KEAP1 (IntAct/BioGRID) [PMID 19615732]; KHDRBS1 (BioGRID) [PMID 35944360]; KHSRP (BioGRID) [PMID 35944360]; KIAA0319L (BioGRID) [PMID 35944360]; KIAA1143 (BioGRID) [PMID 35944360]; KIAA1191 (BioGRID) [PMID 35944360]; KIAA1217 (BioGRID) [PMID 35944360]; KIAA1671 (BioGRID) [PMID 35944360]; KIF11 (BioGRID) [PMID 35944360].
ZRANB1 interacts with KIF13B (BioGRID) [PMID 35944360]; KIF15 (BioGRID) [PMID 35944360]; KIF16B (BioGRID) [PMID 35944360]; KIF1C (BioGRID) [PMID 35944360]; KIF20B (BioGRID) [PMID 35944360]; KIF21A (BioGRID) [PMID 35944360]; KIF22 (BioGRID) [PMID 35944360]; KIF2A (BioGRID) [PMID 35944360]; KIF2C (BioGRID) [PMID 35944360]; KIF3B (BioGRID) [PMID 35944360]; KIF4A (BioGRID) [PMID 33853758, 35944360]; KIF5B (BioGRID) [PMID 35944360]; KIF7 (BioGRID) [PMID 33853758]; KIF9 (IntAct/BioGRID) [PMID 32296183]; KIFC1 (BioGRID) [PMID 35944360]; KIFC3 (IntAct/BioGRID) [PMID 32296183]; KIN (BioGRID) [PMID 35944360]; KLC1 (BioGRID) [PMID 35944360]; KLC2 (BioGRID) [PMID 35944360]; KLC4 (BioGRID) [PMID 35944360]; KLF13 (BioGRID) [PMID 35944360]; KLF16 (BioGRID) [PMID 35944360]; KLF3 (BioGRID) [PMID 35944360]; KLHDC3 (BioGRID) [PMID 35944360]; KLHDC4 (BioGRID) [PMID 35944360].
ZRANB1 interacts with KMT2B (BioGRID) [PMID 35944360]; KNOP1 (BioGRID) [PMID 35944360]; KNTC1 (BioGRID) [PMID 35944360]; KPLCE (BioGRID) [PMID 35944360]; KPNA1 (BioGRID) [PMID 35944360]; KPNA2 (BioGRID) [PMID 35944360]; KPNA3 (BioGRID) [PMID 35944360]; KPNA4 (BioGRID) [PMID 35944360]; KPNA6 (BioGRID) [PMID 35944360]; KPNB1 (BioGRID) [PMID 35944360]; KPRP (BioGRID) [PMID 35944360]; KRAS (BioGRID) [PMID 35944360]; KRCC1 (BioGRID) [PMID 35944360]; KRR1 (BioGRID) [PMID 35944360]; KRT1 (BioGRID) [PMID 35944360]; KRT10 (BioGRID) [PMID 35944360]; KRT14 (BioGRID) [PMID 35944360]; KRT16 (BioGRID) [PMID 35944360]; KRT17 (BioGRID) [PMID 35944360]; KRT18 (BioGRID) [PMID 35944360]; KRT19 (BioGRID) [PMID 35944360]; KRT2 (BioGRID) [PMID 35944360]; KRT23 (BioGRID) [PMID 35944360]; KRT5 (BioGRID) [PMID 35944360]; KRT6A (BioGRID) [PMID 35944360].
ZRANB1 interacts with KRT6B (BioGRID) [PMID 35944360]; KRT74 (BioGRID) [PMID 35944360]; KRT77 (BioGRID) [PMID 35944360]; KRT78 (BioGRID) [PMID 35944360]; KRT8 (BioGRID) [PMID 35944360]; KRT80 (BioGRID) [PMID 35944360]; KRT9 (BioGRID) [PMID 35944360]; KTN1 (BioGRID) [PMID 35944360]; L3MBTL2 (BioGRID) [PMID 35944360]; LACTB2 (BioGRID) [PMID 35944360]; LAD1 (BioGRID) [PMID 35944360]; LAMA5 (BioGRID) [PMID 35944360]; LAMB1 (BioGRID) [PMID 35944360]; LAMB2 (BioGRID) [PMID 35944360]; LAMC1 (BioGRID) [PMID 35944360]; LAMP1 (BioGRID) [PMID 35944360]; LAMTOR1 (BioGRID) [PMID 35944360]; LAMTOR5 (BioGRID) [PMID 35944360]; LANCL1 (BioGRID) [PMID 35944360]; LANCL2 (BioGRID) [PMID 35944360]; LAP3 (BioGRID) [PMID 35944360]; LARP1 (BioGRID) [PMID 35944360]; LARP1B (BioGRID) [PMID 35944360]; LARP4 (BioGRID) [PMID 35944360]; LARP4B (BioGRID) [PMID 35944360].
ZRANB1 interacts with LARP7 (BioGRID) [PMID 35944360]; LARS1 (BioGRID) [PMID 35944360]; LARS2 (BioGRID) [PMID 35944360]; LASP1 (BioGRID) [PMID 35944360]; LBR (BioGRID) [PMID 35944360]; LCMT1 (BioGRID) [PMID 35944360]; LCOR (BioGRID) [PMID 35944360]; LDHA (BioGRID) [PMID 35944360]; LEMD2 (BioGRID) [PMID 35944360]; LEMD3 (BioGRID) [PMID 35944360]; LENG1 (IntAct/BioGRID) [PMID 32296183, 35944360]; LENG8 (BioGRID) [PMID 35944360]; LENG9 (BioGRID) [PMID 35944360]; LEO1 (BioGRID) [PMID 35944360]; LETM1 (BioGRID) [PMID 35944360]; LGALS1 (BioGRID) [PMID 35944360]; LGALS3 (BioGRID) [PMID 35944360]; LGALS3BP (BioGRID) [PMID 35944360]; LGALS7 (BioGRID) [PMID 35944360]; LGALS7B (BioGRID) [PMID 35944360]; LIG1 (BioGRID) [PMID 35944360]; LIG3 (BioGRID) [PMID 35944360]; LIMA1 (BioGRID) [PMID 35944360]; LIMK2 (BioGRID) [PMID 35944360]; LIMS1 (BioGRID) [PMID 35944360].
ZRANB1 interacts with LIN28B (BioGRID) [PMID 35944360]; LIN7C (BioGRID) [PMID 35944360]; LLGL1 (BioGRID) [PMID 35944360]; LLGL2 (BioGRID) [PMID 35944360]; LMAN1 (BioGRID) [PMID 35944360]; LMAN2 (BioGRID) [PMID 35944360]; LMF2 (BioGRID) [PMID 35944360]; LMNA (BioGRID) [PMID 35944360]; LMNB1 (BioGRID) [PMID 35944360]; LMNB2 (BioGRID) [PMID 35944360]; LMO3 (IntAct/BioGRID) [PMID 32296183]; LMO7 (BioGRID) [PMID 35944360]; LNPEP (BioGRID) [PMID 35944360]; LNX1 (IntAct/BioGRID) [PMID 32296183]; LONP1 (BioGRID) [PMID 35944360]; LONRF3 (BioGRID) [PMID 35944360]; LORICRIN (BioGRID) [PMID 35944360]; LPIN2 (BioGRID) [PMID 35944360]; LPP (BioGRID) [PMID 35944360]; LRBA (BioGRID) [PMID 35944360]; LRCH1 (BioGRID) [PMID 35944360]; LRCH3 (BioGRID) [PMID 35944360]; LRCH4 (BioGRID) [PMID 35944360]; LRIF1 (BioGRID) [PMID 35944360]; LRP1 (BioGRID) [PMID 35944360].
ZRANB1 interacts with LRP1B (BioGRID) [PMID 35944360]; LRPAP1 (BioGRID) [PMID 35944360]; LRPPRC (BioGRID) [PMID 33853758, 35944360]; LRRC1 (BioGRID) [PMID 35944360]; LRRC25 (BioGRID) [PMID 35944360]; LRRC41 (BioGRID) [PMID 33853758, 35944360]; LRRC47 (BioGRID) [PMID 35944360]; LRRC59 (BioGRID) [PMID 35944360]; LRRC8A (BioGRID) [PMID 35944360]; LRRFIP1 (BioGRID) [PMID 35944360]; LRRFIP2 (BioGRID) [PMID 35944360]; LRWD1 (BioGRID) [PMID 35944360]; LSG1 (BioGRID) [PMID 35944360]; LSM12 (BioGRID) [PMID 35944360]; LSM14A (BioGRID) [PMID 35944360]; LSM14B (BioGRID) [PMID 35944360]; LSM2 (BioGRID) [PMID 35944360]; LSM3 (BioGRID) [PMID 35944360]; LSM4 (BioGRID) [PMID 35944360]; LSM5 (BioGRID) [PMID 35944360]; LSM6 (BioGRID) [PMID 35944360]; LSM7 (BioGRID) [PMID 35944360]; LSM8 (BioGRID) [PMID 35944360]; LSR (BioGRID) [PMID 35944360]; LSS (BioGRID) [PMID 35944360].
ZRANB1 interacts with LTN1 (BioGRID) [PMID 33853758, 35944360]; LTV1 (BioGRID) [PMID 35944360]; LUC7L (BioGRID) [PMID 35944360]; LUC7L2 (BioGRID) [PMID 35944360]; LUC7L3 (BioGRID) [PMID 35944360]; LUZP1 (BioGRID) [PMID 35944360]; LYAR (BioGRID) [PMID 35944360]; LYPLA1 (BioGRID) [PMID 35944360]; LYPLA2 (BioGRID) [PMID 35944360]; LYZ (BioGRID) [PMID 35944360]; LZIC (BioGRID) [PMID 35944360]; LZTS3 (BioGRID) [PMID 35944360]; MACF1 (BioGRID) [PMID 35944360]; MACO1 (BioGRID) [PMID 35944360]; MACROD1 (BioGRID) [PMID 35944360]; MACROH2A1 (BioGRID) [PMID 35944360]; MACROH2A2 (BioGRID) [PMID 35944360]; MAD1L1 (BioGRID) [PMID 35944360]; MAD2L1 (BioGRID) [PMID 35944360]; MAFF (BioGRID) [PMID 35944360]; MAFG (BioGRID) [PMID 35944360]; MAGEB4 (IntAct/BioGRID) [PMID 32296183]; MAGED1 (BioGRID) [PMID 35944360]; MAGED2 (BioGRID) [PMID 35944360]; MAGI1 (BioGRID) [PMID 35944360].
ZRANB1 interacts with MAGOH (IntAct/BioGRID) [PMID 32296183]; MAGOHB (BioGRID) [PMID 35944360]; MAGT1 (BioGRID) [PMID 35944360]; MAIP1 (BioGRID) [PMID 35944360]; MAN1B1 (BioGRID) [PMID 35944360]; MANF (BioGRID) [PMID 35944360]; MAOB (BioGRID) [PMID 35944360]; MAP2K3 (BioGRID) [PMID 35944360]; MAP2K4 (BioGRID) [PMID 35944360]; MAP3K1 (BioGRID) [PMID 35944360]; MAP3K4 (BioGRID) [PMID 35944360]; MAP3K7 (BioGRID) [PMID 35944360]; MAP4 (BioGRID) [PMID 35944360]; MAP4K3 (BioGRID) [PMID 35944360]; MAP4K4 (IntAct/BioGRID) [PMID 19615732, 33853758, 35944360]; MAP4K5 (BioGRID) [PMID 35944360]; MAP7D1 (BioGRID) [PMID 35944360]; MAP7D2 (BioGRID) [PMID 33853758]; MAPK1 (BioGRID) [PMID 35944360]; MAPK14 (BioGRID) [PMID 35944360]; MAPK1IP1L (BioGRID) [PMID 35944360]; MAPK3 (BioGRID) [PMID 35944360]; MAPKAP1 (BioGRID) [PMID 35944360]; MAPKAPK5 (BioGRID) [PMID 35944360]; MAPRE1 (BioGRID) [PMID 35944360].
ZRANB1 interacts with MAPRE2 (BioGRID) [PMID 35944360]; MAPT (BioGRID) [PMID 35944360]; MARCKS (BioGRID) [PMID 35944360]; MARCKSL1 (BioGRID) [PMID 35944360]; MARK2 (BioGRID) [PMID 35944360]; MARK3 (BioGRID) [PMID 35944360]; MARS1 (BioGRID) [PMID 35944360]; MASP2 (BioGRID) [PMID 35944360]; MAT1A (BioGRID) [PMID 35944360]; MAT2A (BioGRID) [PMID 35944360]; MAT2B (BioGRID) [PMID 35944360]; MATR3 (BioGRID) [PMID 35944360]; MAVS (BioGRID) [PMID 35944360]; MAX (BioGRID) [PMID 33853758, 35944360]; MAZ (BioGRID) [PMID 35944360]; MBD1 (BioGRID) [PMID 35944360]; MBD3 (BioGRID) [PMID 35944360]; MBD4 (BioGRID) [PMID 35944360]; MBOAT7 (BioGRID) [PMID 35944360]; MBP (BioGRID) [PMID 35944360]; MCAT (BioGRID) [PMID 35944360]; MCCC1 (BioGRID) [PMID 35944360]; MCCC2 (BioGRID) [PMID 35944360]; MCM10 (BioGRID) [PMID 35944360]; MCM2 (BioGRID) [PMID 35944360].
ZRANB1 interacts with MCM3 (BioGRID) [PMID 35944360]; MCM3AP (BioGRID) [PMID 35944360]; MCM4 (BioGRID) [PMID 35944360]; MCM5 (BioGRID) [PMID 35944360]; MCM6 (BioGRID) [PMID 35944360]; MCM7 (BioGRID) [PMID 35944360]; MCM8 (BioGRID) [PMID 35944360]; MCMBP (BioGRID) [PMID 33853758, 35944360]; MCPH1 (BioGRID) [PMID 35944360]; MCRIP1 (BioGRID) [PMID 35944360]; MCRS1 (IntAct/BioGRID) [PMID 32296183]; MCTS1 (BioGRID) [PMID 35944360]; MDC1 (BioGRID) [PMID 35944360]; MDH1 (BioGRID) [PMID 35944360]; MDH2 (BioGRID) [PMID 35944360]; MDK (BioGRID) [PMID 35944360]; MDN1 (BioGRID) [PMID 35944360]; MEAF6 (BioGRID) [PMID 35944360]; MECP2 (BioGRID) [PMID 35944360]; MED1 (BioGRID) [PMID 35944360]; MED15 (BioGRID) [PMID 35944360]; MED17 (BioGRID) [PMID 33853758]; MED19 (BioGRID) [PMID 35944360]; MED4 (BioGRID) [PMID 35944360]; MEPCE (BioGRID) [PMID 35944360].
ZRANB1 interacts with MESD (BioGRID) [PMID 35944360]; METAP1 (IntAct/BioGRID) [PMID 32296183, 35944360]; METAP2 (BioGRID) [PMID 35944360]; METTL13 (BioGRID) [PMID 35944360]; METTL14 (BioGRID) [PMID 35944360]; METTL15 (BioGRID) [PMID 35944360]; METTL17 (BioGRID) [PMID 35944360]; METTL21A (IntAct/BioGRID) [PMID 32296183]; METTL2A (BioGRID) [PMID 35944360]; METTL3 (BioGRID) [PMID 35944360]; METTL8 (BioGRID) [PMID 35944360]; MFAP1 (IntAct/BioGRID) [PMID 32296183, 35944360]; MFF (BioGRID) [PMID 35944360]; MFN2 (BioGRID) [PMID 35944360]; MGA (BioGRID) [PMID 35944360]; MGME1 (BioGRID) [PMID 35944360]; MGMT (BioGRID) [PMID 35944360]; MGST1 (BioGRID) [PMID 35944360]; MIA2 (BioGRID) [PMID 35944360]; MIA3 (BioGRID) [PMID 33853758, 35944360]; MICAL3 (BioGRID) [PMID 35944360]; MICALL1 (BioGRID) [PMID 35944360]; MICOS13 (BioGRID) [PMID 35944360]; MICU1 (BioGRID) [PMID 35944360]; MICU2 (BioGRID) [PMID 35944360].
ZRANB1 interacts with MID2 (IntAct/BioGRID) [PMID 32296183]; MIEF1 (BioGRID) [PMID 35944360]; MIF (BioGRID) [PMID 35944360]; MINPP1 (BioGRID) [PMID 35944360]; MIX23 (BioGRID) [PMID 35944360]; MKI67 (BioGRID) [PMID 33853758, 35944360]; MLH1 (BioGRID) [PMID 35944360]; MLLT10 (BioGRID) [PMID 35944360]; MLLT6 (BioGRID) [PMID 35944360]; MLXIPL (BioGRID) [PMID 35944360]; MMAB (BioGRID) [PMID 35944360]; MMGT1 (BioGRID) [PMID 35944360]; MMS19 (BioGRID) [PMID 35944360]; MMUT (BioGRID) [PMID 35944360]; MND1 (BioGRID) [PMID 35944360]; MOB1A (BioGRID) [PMID 35944360]; MOB2 (BioGRID) [PMID 35944360]; MOB4 (IntAct/BioGRID) [PMID 19615732, 33853758]; MOCS3 (BioGRID) [PMID 35944360]; MOGS (BioGRID) [PMID 35944360]; MORC2 (BioGRID) [PMID 35944360]; MORC3 (BioGRID) [PMID 35944360]; MORF4L1 (BioGRID) [PMID 35944360]; MORF4L2 (BioGRID) [PMID 35944360]; MOV10 (BioGRID) [PMID 22658674, 35944360].
ZRANB1 interacts with MOXD1 (BioGRID) [PMID 33853758]; MPC2 (BioGRID) [PMID 35944360]; MPDZ (BioGRID) [PMID 33853758]; MPG (BioGRID) [PMID 35944360]; MPHOSPH10 (BioGRID) [PMID 35944360]; MPHOSPH8 (BioGRID) [PMID 35944360]; MPLKIP (BioGRID) [PMID 35944360]; MPP7 (BioGRID) [PMID 35944360]; MPPED1 (IntAct/BioGRID) [PMID 32296183]; MPST (BioGRID) [PMID 35944360]; MPV17 (BioGRID) [PMID 35944360]; MPZ (BioGRID) [PMID 35944360]; MRE11 (BioGRID) [PMID 35944360]; MRFAP1 (BioGRID) [PMID 35944360]; MRGBP (BioGRID) [PMID 35944360]; MRM1 (BioGRID) [PMID 35944360]; MRM2 (BioGRID) [PMID 35944360]; MRM3 (BioGRID) [PMID 35944360]; MRNIP (BioGRID) [PMID 35944360]; MRPL1 (BioGRID) [PMID 35944360]; MRPL11 (BioGRID) [PMID 35944360]; MRPL12 (BioGRID) [PMID 35944360]; MRPL13 (BioGRID) [PMID 35944360]; MRPL14 (BioGRID) [PMID 35944360]; MRPL15 (BioGRID) [PMID 35944360].
ZRANB1 interacts with MRPL16 (BioGRID) [PMID 35944360]; MRPL17 (BioGRID) [PMID 35944360]; MRPL19 (BioGRID) [PMID 35944360]; MRPL2 (BioGRID) [PMID 35944360]; MRPL21 (BioGRID) [PMID 35944360]; MRPL22 (BioGRID) [PMID 35944360]; MRPL23 (BioGRID) [PMID 35944360]; MRPL24 (BioGRID) [PMID 35944360]; MRPL27 (BioGRID) [PMID 35944360]; MRPL28 (BioGRID) [PMID 35944360]; MRPL3 (BioGRID) [PMID 35944360]; MRPL30 (BioGRID) [PMID 35944360]; MRPL32 (BioGRID) [PMID 35944360]; MRPL33 (BioGRID) [PMID 35944360]; MRPL34 (BioGRID) [PMID 35944360]; MRPL37 (BioGRID) [PMID 35944360]; MRPL38 (BioGRID) [PMID 35944360]; MRPL39 (BioGRID) [PMID 35944360]; MRPL4 (BioGRID) [PMID 35944360]; MRPL40 (BioGRID) [PMID 35944360]; MRPL42 (BioGRID) [PMID 35944360]; MRPL43 (BioGRID) [PMID 35944360]; MRPL44 (BioGRID) [PMID 35944360]; MRPL45 (BioGRID) [PMID 35944360]; MRPL46 (BioGRID) [PMID 35944360].
ZRANB1 interacts with MRPL47 (BioGRID) [PMID 35944360]; MRPL48 (BioGRID) [PMID 35944360]; MRPL49 (BioGRID) [PMID 35944360]; MRPL50 (BioGRID) [PMID 35944360]; MRPL52 (BioGRID) [PMID 35944360]; MRPL53 (BioGRID) [PMID 35944360]; MRPL54 (BioGRID) [PMID 35944360]; MRPL55 (BioGRID) [PMID 35944360]; MRPL57 (BioGRID) [PMID 35944360]; MRPL58 (BioGRID) [PMID 35944360]; MRPL9 (BioGRID) [PMID 35944360]; MRPS10 (BioGRID) [PMID 35944360]; MRPS11 (BioGRID) [PMID 35944360]; MRPS12 (BioGRID) [PMID 35944360]; MRPS14 (BioGRID) [PMID 35944360]; MRPS15 (BioGRID) [PMID 35944360]; MRPS16 (BioGRID) [PMID 35944360]; MRPS17 (BioGRID) [PMID 35944360]; MRPS18B (BioGRID) [PMID 35944360]; MRPS18C (BioGRID) [PMID 35944360]; MRPS2 (BioGRID) [PMID 35944360]; MRPS21 (BioGRID) [PMID 35944360]; MRPS22 (BioGRID) [PMID 35944360]; MRPS23 (BioGRID) [PMID 35944360]; MRPS24 (BioGRID) [PMID 35944360].
ZRANB1 interacts with MRPS25 (BioGRID) [PMID 35944360]; MRPS26 (BioGRID) [PMID 35944360]; MRPS27 (BioGRID) [PMID 35944360]; MRPS28 (BioGRID) [PMID 35944360]; MRPS31 (BioGRID) [PMID 35944360]; MRPS34 (BioGRID) [PMID 35944360]; MRPS35 (BioGRID) [PMID 35944360]; MRPS5 (BioGRID) [PMID 35944360]; MRPS6 (BioGRID) [PMID 33853758, 35944360]; MRPS7 (BioGRID) [PMID 35944360]; MRPS9 (BioGRID) [PMID 35944360]; MRRF (BioGRID) [PMID 35944360]; MRTFB (BioGRID) [PMID 35944360]; MRTO4 (BioGRID) [PMID 35944360]; MSH2 (BioGRID) [PMID 35944360]; MSH3 (BioGRID) [PMID 35944360]; MSH6 (BioGRID) [PMID 35944360]; MSL1 (BioGRID) [PMID 35944360]; MSL2 (BioGRID) [PMID 35944360]; MST1 (BioGRID) [PMID 35944360]; MT-ATP8 (BioGRID) [PMID 35944360]; MT-CO2 (BioGRID) [PMID 35944360]; MT1F (BioGRID) [PMID 35944360]; MT2A (BioGRID) [PMID 35944360]; MTA1 (BioGRID) [PMID 35944360].
ZRANB1 interacts with MTA2 (BioGRID) [PMID 35944360]; MTA3 (BioGRID) [PMID 35944360]; MTAP (BioGRID) [PMID 35944360]; MTARC1 (BioGRID) [PMID 35944360]; MTCH2 (BioGRID) [PMID 35944360]; MTCL2 (BioGRID) [PMID 35944360]; MTDH (BioGRID) [PMID 35944360]; MTERF4 (BioGRID) [PMID 35944360]; MTF2 (BioGRID) [PMID 35944360]; MTFMT (BioGRID) [PMID 35944360]; MTG1 (BioGRID) [PMID 35944360]; MTG2 (BioGRID) [PMID 35944360]; MTHFD1 (BioGRID) [PMID 35944360]; MTHFD1L (BioGRID) [PMID 35944360]; MTHFD2 (BioGRID) [PMID 35944360]; MTHFS (BioGRID) [PMID 35944360]; MTIF2 (BioGRID) [PMID 35944360]; MTIF3 (BioGRID) [PMID 35944360]; MTM1 (BioGRID) [PMID 35944360]; MTMR12 (BioGRID) [PMID 35944360]; MTMR2 (BioGRID) [PMID 35944360]; MTOR (BioGRID) [PMID 35944360]; MTPAP (BioGRID) [PMID 35944360]; MTPN (BioGRID) [PMID 35944360]; MTRES1 (BioGRID) [PMID 35944360].
ZRANB1 interacts with MTREX (BioGRID) [PMID 35944360]; MTRFR (BioGRID) [PMID 35944360]; MTSS1 (BioGRID) [PMID 35944360]; MTUS1 (BioGRID) [PMID 35944360]; MTX2 (BioGRID) [PMID 35944360]; MUS81 (BioGRID) [PMID 35944360]; MVD (BioGRID) [PMID 35944360]; MVK (BioGRID) [PMID 35944360]; MXRA8 (BioGRID) [PMID 35944360]; MYBBP1A (BioGRID) [PMID 35944360]; MYCBP (BioGRID) [PMID 35944360]; MYCBP2 (BioGRID) [PMID 33853758]; MYD88 (BioGRID) [PMID 35944360]; MYDGF (BioGRID) [PMID 35944360]; MYEF2 (IntAct/BioGRID) [PMID 32296183]; MYG1 (BioGRID) [PMID 35944360]; MYH10 (BioGRID) [PMID 35944360]; MYH14 (BioGRID) [PMID 35944360]; MYH9 (BioGRID) [PMID 35944360]; MYL1 (BioGRID) [PMID 35944360]; MYL12A (BioGRID) [PMID 35944360]; MYL6 (BioGRID) [PMID 35944360]; MYO18A (BioGRID) [PMID 35944360]; MYO1B (BioGRID) [PMID 35944360]; MYO1C (BioGRID) [PMID 35944360].
ZRANB1 interacts with MYO1E (BioGRID) [PMID 35944360]; MYO5B (BioGRID) [PMID 35944360]; MYO6 (BioGRID) [PMID 33853758, 35944360]; MYO9B (BioGRID) [PMID 35944360]; MYZAP (BioGRID) [PMID 35944360]; MZT2B (BioGRID) [PMID 35944360]; N4BP2 (BioGRID) [PMID 35944360]; NAA10 (BioGRID) [PMID 35944360]; NAA15 (BioGRID) [PMID 35944360]; NAA25 (BioGRID) [PMID 35944360]; NAA40 (BioGRID) [PMID 35944360]; NAA50 (BioGRID) [PMID 35944360]; NACA (BioGRID) [PMID 35944360]; NACC1 (BioGRID) [PMID 35944360]; NADK2 (BioGRID) [PMID 35944360]; NADSYN1 (BioGRID) [PMID 33853758]; NAE1 (BioGRID) [PMID 35944360]; NAF1 (BioGRID) [PMID 35944360]; NANS (BioGRID) [PMID 35944360]; NAP1L1 (BioGRID) [PMID 35944360]; NAP1L4 (BioGRID) [PMID 35944360]; NAPA (BioGRID) [PMID 35944360]; NAPG (BioGRID) [PMID 35944360]; NARS1 (BioGRID) [PMID 35944360]; NASP (BioGRID) [PMID 35944360].
ZRANB1 interacts with NAT10 (BioGRID) [PMID 35944360]; NAT14 (BioGRID) [PMID 35944360]; NAV2 (BioGRID) [PMID 35944360]; NBAS (BioGRID) [PMID 35944360]; NBN (BioGRID) [PMID 35944360]; NCAM1 (BioGRID) [PMID 35944360]; NCAM2 (BioGRID) [PMID 35944360]; NCAPD2 (BioGRID) [PMID 35944360]; NCAPD3 (BioGRID) [PMID 33853758, 35944360]; NCAPG (BioGRID) [PMID 35944360]; NCAPH (BioGRID) [PMID 35944360]; NCAPH2 (BioGRID) [PMID 33853758, 35944360]; NCBP1 (BioGRID) [PMID 35944360]; NCBP2 (BioGRID) [PMID 35944360]; NCBP2AS2 (BioGRID) [PMID 35944360]; NCBP3 (BioGRID) [PMID 35944360]; NCCRP1 (BioGRID) [PMID 35944360]; NCEH1 (BioGRID) [PMID 35944360]; NCKAP1 (BioGRID) [PMID 35944360]; NCL (BioGRID) [PMID 35944360]; NCLN (BioGRID) [PMID 35944360]; NCOA5 (BioGRID) [PMID 35944360]; NCOA7 (BioGRID) [PMID 35944360]; NCOR1 (BioGRID) [PMID 35944360]; NCSTN (BioGRID) [PMID 35944360].
ZRANB1 interacts with NDC80 (BioGRID) [PMID 35944360]; NDE1 (BioGRID) [PMID 35944360]; NDN (BioGRID) [PMID 35944360]; NDRG1 (BioGRID) [PMID 35944360]; NDUFA12 (BioGRID) [PMID 35944360]; NDUFA13 (BioGRID) [PMID 35944360]; NDUFA2 (BioGRID) [PMID 35944360]; NDUFA4 (BioGRID) [PMID 35944360]; NDUFA5 (BioGRID) [PMID 35944360]; NDUFA6 (BioGRID) [PMID 35944360]; NDUFA7 (BioGRID) [PMID 35944360]; NDUFA8 (BioGRID) [PMID 35944360]; NDUFA9 (BioGRID) [PMID 35944360]; NDUFAF2 (BioGRID) [PMID 35944360]; NDUFAF3 (BioGRID) [PMID 35944360]; NDUFAF4 (BioGRID) [PMID 35944360]; NDUFB10 (BioGRID) [PMID 35944360]; NDUFB4 (BioGRID) [PMID 35944360]; NDUFB5 (BioGRID) [PMID 35944360]; NDUFB7 (BioGRID) [PMID 35944360]; NDUFB8 (BioGRID) [PMID 35944360]; NDUFB9 (BioGRID) [PMID 35944360]; NDUFS1 (BioGRID) [PMID 35944360]; NDUFS2 (BioGRID) [PMID 35944360]; NDUFS3 (BioGRID) [PMID 35944360].
ZRANB1 interacts with NDUFS4 (BioGRID) [PMID 35944360]; NDUFS5 (BioGRID) [PMID 35944360]; NDUFS6 (BioGRID) [PMID 35944360]; NDUFS8 (BioGRID) [PMID 35944360]; NDUFV1 (BioGRID) [PMID 35944360]; NDUFV2 (BioGRID) [PMID 35944360]; NDUFV3 (BioGRID) [PMID 35944360]; NECAP2 (BioGRID) [PMID 35944360]; NEDD8 (BioGRID) [PMID 35944360]; NEK6 (IntAct/BioGRID) [PMID 32296183]; NEK9 (BioGRID) [PMID 35944360]; NELFA (BioGRID) [PMID 35944360]; NELFB (BioGRID) [PMID 35944360]; NELFCD (BioGRID) [PMID 35944360]; NELFE (BioGRID) [PMID 35944360]; NEMF (BioGRID) [PMID 33853758, 35944360]; NEU1 (BioGRID) [PMID 35944360]; NEURL4 (BioGRID) [PMID 33853758]; NEUROG1 (BioGRID) [PMID 35944360]; NF2 (BioGRID) [PMID 35944360]; NFAT5 (BioGRID) [PMID 35944360]; NFATC2 (BioGRID) [PMID 35944360]; NFATC2IP (BioGRID) [PMID 35944360]; NFIL3 (BioGRID) [PMID 35944360]; NFKB1 (BioGRID) [PMID 35944360].
ZRANB1 interacts with NFKB2 (BioGRID) [PMID 35944360]; NFKBIL1 (BioGRID) [PMID 35944360]; NFS1 (BioGRID) [PMID 35944360]; NFX1 (BioGRID) [PMID 35944360]; NFXL1 (BioGRID) [PMID 35944360]; NFYA (BioGRID) [PMID 35944360]; NGDN (BioGRID) [PMID 35944360]; NGRN (BioGRID) [PMID 35944360]; NHERF1 (BioGRID) [PMID 35944360]; NHERF2 (BioGRID) [PMID 35944360]; NHLRC2 (BioGRID) [PMID 35944360]; NHP2 (BioGRID) [PMID 35944360]; NHSL1 (BioGRID) [PMID 35944360]; NHSL3 (BioGRID) [PMID 35944360]; NIFK (BioGRID) [PMID 35944360]; NIPBL (BioGRID) [PMID 35944360]; NIPSNAP1 (BioGRID) [PMID 35944360]; NIPSNAP2 (BioGRID) [PMID 35944360]; NKAP (BioGRID) [PMID 35944360]; NKAPD1 (BioGRID) [PMID 35944360]; NKD1 (BioGRID) [PMID 35944360]; NKIRAS2 (BioGRID) [PMID 35944360]; NKRF (BioGRID) [PMID 35944360]; NKTR (BioGRID) [PMID 33853758, 35944360]; NLRP5 (BioGRID) [PMID 35944360].
ZRANB1 interacts with NMD3 (BioGRID) [PMID 33853758]; NME1 (BioGRID) [PMID 35944360]; NME2 (BioGRID) [PMID 35944360]; NMT1 (BioGRID) [PMID 35944360]; NMT2 (BioGRID) [PMID 35944360]; NNT (BioGRID) [PMID 35944360]; NOA1 (BioGRID) [PMID 35944360]; NOB1 (BioGRID) [PMID 35944360]; NOC4L (BioGRID) [PMID 35944360]; NOL10 (BioGRID) [PMID 35944360]; NOL11 (BioGRID) [PMID 35944360]; NOL12 (BioGRID) [PMID 35944360]; NOL4L (BioGRID) [PMID 35944360]; NOL7 (BioGRID) [PMID 35944360]; NOL8 (BioGRID) [PMID 35944360]; NOL9 (BioGRID) [PMID 35944360]; NOLC1 (BioGRID) [PMID 35944360]; NOM1 (BioGRID) [PMID 35944360]; NOMO1 (BioGRID) [PMID 35944360]; NOMO2 (BioGRID) [PMID 35944360]; NONO (BioGRID) [PMID 35944360]; NOP10 (BioGRID) [PMID 35944360]; NOP14 (BioGRID) [PMID 35944360]; NOP16 (BioGRID) [PMID 35944360]; NOP2 (BioGRID) [PMID 35944360].
ZRANB1 interacts with NOP53 (BioGRID) [PMID 35944360]; NOP56 (BioGRID) [PMID 35944360]; NOP58 (BioGRID) [PMID 35944360]; NOP9 (BioGRID) [PMID 35944360]; NOPCHAP1 (BioGRID) [PMID 35944360]; NOSIP (BioGRID) [PMID 35944360]; NOTCH1 (BioGRID) [PMID 35944360]; NPEPPS (BioGRID) [PMID 35944360]; NPLOC4 (BioGRID) [PMID 35944360]; NPM1 (BioGRID) [PMID 35944360]; NPM3 (BioGRID) [PMID 35944360]; NQO1 (BioGRID) [PMID 35944360]; NR5A1 (BioGRID) [PMID 35944360]; NRBP1 (BioGRID) [PMID 35944360]; NRDC (BioGRID) [PMID 33853758, 35944360]; NRDE2 (BioGRID) [PMID 35944360]; NRGN (BioGRID) [PMID 35944360]; NRIP1 (BioGRID) [PMID 35944360]; NSA2 (BioGRID) [PMID 35944360]; NSDHL (BioGRID) [PMID 35944360]; NSF (BioGRID) [PMID 35944360]; NSFL1C (BioGRID) [PMID 35944360]; NSMCE2 (BioGRID) [PMID 35944360]; NSMCE3 (BioGRID) [PMID 35944360]; NSMCE4A (BioGRID) [PMID 35944360].
ZRANB1 interacts with NSRP1 (BioGRID) [PMID 35944360]; NSUN2 (BioGRID) [PMID 35944360]; NSUN3 (BioGRID) [PMID 35944360]; NSUN4 (BioGRID) [PMID 35944360]; NSUN5 (BioGRID) [PMID 35944360]; NT5C2 (BioGRID) [PMID 35944360]; NTHL1 (BioGRID) [PMID 35944360]; NTMT1 (BioGRID) [PMID 35944360]; NTPCR (BioGRID) [PMID 35944360]; NTS (BioGRID) [PMID 35944360]; NUB1 (BioGRID) [PMID 35944360]; NUBP1 (BioGRID) [PMID 35944360]; NUBPL (BioGRID) [PMID 35944360]; NUCB1 (BioGRID) [PMID 35944360]; NUCB2 (BioGRID) [PMID 35944360]; NUCKS1 (BioGRID) [PMID 35944360]; NUDC (BioGRID) [PMID 35944360]; NUDCD1 (BioGRID) [PMID 35944360]; NUDCD2 (BioGRID) [PMID 35944360]; NUDT16L1 (IntAct/BioGRID) [PMID 32296183]; NUDT21 (IntAct/BioGRID) [PMID 32296183, 35944360]; NUDT4 (BioGRID) [PMID 35944360]; NUDT5 (BioGRID) [PMID 35944360]; NUFIP2 (BioGRID) [PMID 35944360]; NUMA1 (BioGRID) [PMID 35944360].
ZRANB1 interacts with NUMB (BioGRID) [PMID 35944360]; NUMBL (BioGRID) [PMID 35944360]; NUP107 (BioGRID) [PMID 35944360]; NUP133 (BioGRID) [PMID 33853758, 35944360]; NUP153 (BioGRID) [PMID 35944360]; NUP155 (BioGRID) [PMID 35944360]; NUP160 (BioGRID) [PMID 33853758, 35944360]; NUP188 (BioGRID) [PMID 35944360]; NUP205 (BioGRID) [PMID 35944360]; NUP210 (BioGRID) [PMID 35944360]; NUP214 (BioGRID) [PMID 35944360]; NUP35 (BioGRID) [PMID 35944360]; NUP37 (BioGRID) [PMID 35944360]; NUP43 (BioGRID) [PMID 35944360]; NUP50 (BioGRID) [PMID 35944360]; NUP58 (BioGRID) [PMID 35944360]; NUP62 (BioGRID) [PMID 35944360]; NUP85 (BioGRID) [PMID 35944360]; NUP88 (BioGRID) [PMID 35944360]; NUP93 (BioGRID) [PMID 35944360]; NUP98 (BioGRID) [PMID 35944360]; NUPR1 (BioGRID) [PMID 35944360]; NUS1 (BioGRID) [PMID 35944360]; NUSAP1 (BioGRID) [PMID 35944360]; NXF1 (BioGRID) [PMID 22658674, 35944360].
ZRANB1 interacts with NXT1 (BioGRID) [PMID 35944360]; OARD1 (BioGRID) [PMID 35944360]; OAT (BioGRID) [PMID 35944360]; OCIAD1 (BioGRID) [PMID 35944360]; OCLN (BioGRID) [PMID 35944360]; ODR4 (BioGRID) [PMID 35944360]; OGA (BioGRID) [PMID 35944360]; OGDH (BioGRID) [PMID 35944360]; OGFR (BioGRID) [PMID 35944360]; OGT (BioGRID) [PMID 35944360]; OLA1 (BioGRID) [PMID 35944360]; OPA1 (BioGRID) [PMID 35944360]; OPLAH (BioGRID) [PMID 35944360]; ORC2 (BioGRID) [PMID 35944360]; ORC3 (BioGRID) [PMID 35944360]; ORMDL1 (BioGRID) [PMID 35944360]; ORMDL3 (BioGRID) [PMID 35944360]; OS9 (BioGRID) [PMID 35944360]; OSBP (BioGRID) [PMID 35944360]; OSBPL11 (BioGRID) [PMID 35944360]; OSBPL8 (BioGRID) [PMID 35944360]; OSBPL9 (BioGRID) [PMID 35944360]; OSTC (BioGRID) [PMID 35944360]; OTUB1 (BioGRID) [PMID 35944360]; OTUD3 (BioGRID) [PMID 35944360].
ZRANB1 interacts with OTUD4 (BioGRID) [PMID 35944360]; OTUD6B (BioGRID) [PMID 35944360]; OTX1 (BioGRID) [PMID 35944360]; OXA1L (BioGRID) [PMID 35944360]; P2RX6 (BioGRID) [PMID 35944360]; P3H1 (BioGRID) [PMID 35944360]; P4HA1 (BioGRID) [PMID 35944360]; P4HA2 (BioGRID) [PMID 35944360]; P4HB (BioGRID) [PMID 35944360]; PA2G4 (BioGRID) [PMID 35944360]; PAAF1 (BioGRID) [PMID 33853758, 35944360]; PABPC3 (BioGRID) [PMID 35944360]; PABPC4 (BioGRID) [PMID 35944360]; PABPN1 (BioGRID) [PMID 35944360]; PACSIN2 (BioGRID) [PMID 35944360]; PACSIN3 (BioGRID) [PMID 35944360]; PAF1 (BioGRID) [PMID 35944360]; PAFAH1B2 (BioGRID) [PMID 35944360]; PAFAH1B3 (BioGRID) [PMID 35944360]; PAH (BioGRID) [PMID 35944360]; PAICS (BioGRID) [PMID 35944360]; PAIP1 (BioGRID) [PMID 35944360]; PAK1IP1 (BioGRID) [PMID 35944360]; PAK2 (BioGRID) [PMID 35944360]; PAK4 (BioGRID) [PMID 35944360].
ZRANB1 interacts with PALM2AKAP2 (BioGRID) [PMID 35944360]; PALS2 (BioGRID) [PMID 33853758]; PAM16 (BioGRID) [PMID 35944360]; PAN2 (BioGRID) [PMID 33853758]; PANK4 (BioGRID) [PMID 35944360]; PAPSS1 (BioGRID) [PMID 35944360]; PARD3 (BioGRID) [PMID 35944360]; PARD3B (BioGRID) [PMID 35944360]; PARG (BioGRID) [PMID 35944360]; PARK7 (BioGRID) [PMID 35944360]; PARN (BioGRID) [PMID 35944360]; PARP1 (BioGRID) [PMID 35944360]; PARP2 (BioGRID) [PMID 35944360]; PARVA (BioGRID) [PMID 33853758]; PATZ1 (BioGRID) [PMID 35944360]; PAWR (BioGRID) [PMID 35944360]; PAX5 (BioGRID) [PMID 35944360]; PAXBP1 (BioGRID) [PMID 35944360]; PBDC1 (BioGRID) [PMID 35944360]; PBK (BioGRID) [PMID 35944360]; PBLD (IntAct/BioGRID) [PMID 26186194, 28514442, 32296183, 33961781]; PBRM1 (BioGRID) [PMID 35944360]; PBXIP1 (BioGRID) [PMID 35944360]; PC (BioGRID) [PMID 35944360]; PCBP1 (BioGRID) [PMID 35944360].
ZRANB1 interacts with PCBP2 (BioGRID) [PMID 35944360]; PCCA (BioGRID) [PMID 35944360]; PCCB (BioGRID) [PMID 35944360]; PCDH7 (BioGRID) [PMID 35944360]; PCF11 (BioGRID) [PMID 35944360]; PCGF2 (BioGRID) [PMID 35944360]; PCID2 (BioGRID) [PMID 35944360]; PCIF1 (BioGRID) [PMID 35944360]; PCK2 (BioGRID) [PMID 35944360]; PCLAF (BioGRID) [PMID 35944360]; PCM1 (BioGRID) [PMID 35944360]; PCMT1 (BioGRID) [PMID 35944360]; PCNA (BioGRID) [PMID 35944360]; PCNP (BioGRID) [PMID 35944360]; PCNT (BioGRID) [PMID 33853758]; PCYT1A (BioGRID) [PMID 35944360]; PCYT2 (BioGRID) [PMID 35944360]; PDAP1 (BioGRID) [PMID 35944360]; PDCD10 (BioGRID) [PMID 35944360]; PDCD2 (BioGRID) [PMID 33853758]; PDCD2L (BioGRID) [PMID 33853758]; PDCD4 (BioGRID) [PMID 35944360]; PDCD5 (BioGRID) [PMID 35944360]; PDCD6 (BioGRID) [PMID 35944360]; PDCD6IP (BioGRID) [PMID 35944360].
ZRANB1 interacts with PDCD7 (BioGRID) [PMID 35944360]; PDE11A (BioGRID) [PMID 35944360]; PDE12 (BioGRID) [PMID 33853758, 35944360]; PDE3B (BioGRID) [PMID 35944360]; PDE4DIP (BioGRID) [PMID 35944360]; PDE8A (BioGRID) [PMID 35944360]; PDGFA (BioGRID) [PMID 35944360]; PDHA1 (BioGRID) [PMID 35944360]; PDHB (BioGRID) [PMID 35944360]; PDHX (BioGRID) [PMID 35944360]; PDIA3 (BioGRID) [PMID 35944360]; PDIA4 (BioGRID) [PMID 35944360]; PDIA5 (BioGRID) [PMID 35944360]; PDIA6 (BioGRID) [PMID 35944360]; PDLIM1 (BioGRID) [PMID 35944360]; PDLIM5 (BioGRID) [PMID 35944360]; PDPK1 (BioGRID) [PMID 35944360]; PDS5A (BioGRID) [PMID 33853758, 35944360]; PDS5B (BioGRID) [PMID 35944360]; PDXDC1 (BioGRID) [PMID 35944360]; PDZD11 (BioGRID) [PMID 35944360]; PDZD8 (BioGRID) [PMID 35944360]; PEBP1 (BioGRID) [PMID 35944360]; PECR (BioGRID) [PMID 35944360]; PEF1 (BioGRID) [PMID 35944360].
ZRANB1 interacts with PEG10 (BioGRID) [PMID 35944360]; PEG3 (BioGRID) [PMID 35944360]; PELO (BioGRID) [PMID 35944360]; PES1 (BioGRID) [PMID 35944360]; PEX11B (BioGRID) [PMID 35944360]; PEX14 (BioGRID) [PMID 35944360]; PEX5 (BioGRID) [PMID 35944360]; PFAS (BioGRID) [PMID 35944360]; PFDN1 (BioGRID) [PMID 35944360]; PFDN2 (BioGRID) [PMID 35944360]; PFDN5 (BioGRID) [PMID 35944360]; PFDN6 (BioGRID) [PMID 35944360]; PFKFB2 (BioGRID) [PMID 35944360]; PFKFB3 (BioGRID) [PMID 35944360]; PFKFB4 (BioGRID) [PMID 35944360]; PFKL (BioGRID) [PMID 35944360]; PFKM (BioGRID) [PMID 35944360]; PFN1 (BioGRID) [PMID 35944360]; PFN2 (BioGRID) [PMID 35944360]; PGAM1 (BioGRID) [PMID 35944360]; PGAM5 (IntAct/BioGRID) [PMID 19615732, 35944360]; PGD (BioGRID) [PMID 35944360]; PGK1 (BioGRID) [PMID 35944360]; PGLS (BioGRID) [PMID 35944360]; PGM3 (BioGRID) [PMID 35944360].